Organism: Homo sapiens
Source: miEAA, HMDD precursor

microRNAs (6):
- hsa-mir-196a-2
- hsa-mir-372
- hsa-mir-125a
- hsa-mir-223
- hsa-mir-499a
- hsa-mir-212

microRNA set: Habitual Abortion
